lipid droplet organization
Saccharomyces cerevisiae S288C, Gene Ontology annotations

A process that is carried out at the cellular level which results in the assembly, arrangement of constituent parts, or disassembly of a lipid particle.

Identifier: GO:0034389
Synonyms: adiposome organization; lipid body organization; lipid particle organisation; lipid particle organization
Parent terms: is a organelle organization
Child terms with annotated genes: lipid droplet formation (8)
Aspect: biological process
Evidence codes: IBA biological aspect of ancestor; IDA direct assay; IGI genetic interaction; IMP mutant phenotype

Genes annotated directly (12):
- LDO45 (Ldo45p): involved in, IMP PMID:29187528
- SEI1 (seipin): involved in, IMP PMID:18093937; IMP PMID:18250201; IMP PMID:25540432; IMP PMID:26572621
- LOA1 (lysophosphatidic acid acyltransferase LOA1): involved in, IMP PMID:22090344
- YPR147C (bifunctional triacylglycerol lipase/ester hydrolase): involved in, IBA
- LDB16 (Ldb16p): involved in, IMP PMID:26572621
- PAH1 (phosphatidate phosphatase PAH1): involved in, IMP PMID:21422231; IGI with INO2 PMID:21829381; IGI with INO4 PMID:21829381
- LDO16 (Ldo16p): involved in, IMP PMID:29187528
- YPT11 (Rab family GTPase YPT11): involved in, IBA
- UBX2 (Ubx2p): involved in, IGI with ARE1 PMID:22454508; IGI with ARE2 PMID:22454508; IGI with DGA1 PMID:22454508; IMP PMID:22454508
- UME6 (DNA-binding transcriptional regulator UME6): involved in, IMP PMID:18156287
- ENV9 (Env9p): involved in, IMP PMID:28540421
- PLN1 (Pln1p): involved in, IDA PMID:38981533

Further genes annotated to more specific terms (6):
- ATG8 (ubiquitin-like protein ATG8)
- CDS1 (phosphatidate cytidylyltransferase)
- NEM1 (Nem1-Spo7 phosphatase catalytic subunit NEM1)
- PSD1 (phosphatidylserine decarboxylase 1)
- SCS3 (fatty acyl-CoA diphosphatase)
- YFT2 (Yft2p)
